AA amyloidosis
Homo sapiens, Enrichr library DisGeNET

Set type: genes associated with a disease
Resource: https://www.disgenet.org

Genes (25):
- CYCS (cytochrome c, somatic)
- TLR2 (toll like receptor 2)
- TARDBP (TAR DNA binding protein)
- MAZ (MYC associated zinc finger protein)
- IAPP (islet amyloid polypeptide)
- IL18 (interleukin 18)
- AGER (advanced glycosylation end-product specific receptor)
- MMP1 (matrix metallopeptidase 1)
- NLRP3 (NLR family pyrin domain containing 3)
- MEFV (MEFV innate immunity regulator, pyrin)
- HLA-DRB1 (major histocompatibility complex, class II, DR beta 1)
- MBL2 (mannose binding lectin 2)
- CRP (C-reactive protein)
- IL1B (interleukin 1 beta)
- MOK (MOK protein kinase)
- SAA2 (serum amyloid A2)
- TNFRSF1A (TNF receptor superfamily member 1A)
- SAA1 (serum amyloid A1)
- APCS (amyloid P component, serum)
- IL1A (interleukin 1 alpha)
- SAA@
- TNF (tumor necrosis factor)
- SOD1 (superoxide dismutase 1)
- TTR (transthyretin)
- TLR4 (toll like receptor 4)
